Organism: Drosophila melanogaster
Source: Alliance of Genome Resources curated wild-type expression

Genes expressed here (3):
- Phm (Peptidylglycine-alpha-hydroxylating monooxygenase): (adult stage, immunohistochemistry) PMID:9405303; (pharate adult stage P15(i), immunohistochemistry) PMID:9405303; 3 more
- Kdm2 (Lysine demethylase 2): (adult stage, in situ reporter) PMID:9405303
- dimm (dimmed): (adult stage, in situ reporter) PMID:9405303

Structure: adult peritracheal PM cell
Neuropeptide-expressing cell located on the adult trachea. Non-neuropeptide-expressing peritracheal cells, as found in the larva, were not identified in the adult. They are more variably distributed than their larval equivalents and are not always found at branchpoints.
Identifier: FBbt:00006018
Synonyms: adult peritracheal myomodulin cell
Parent terms: is a peritracheal cell; part of adult tracheal system
